Immune cell, Undefined
Mus musculus, CellMarker 2.0

Cell Ontology: CL:0000738
Papers: Single-Cell Transcriptome Atlas of Murine Endothelial Cells. Cell 2020 (PMID 32059779)
Tissue: Undefined
Condition: normal

Marker genes (1):
- Ptprc (protein tyrosine phosphatase receptor type C): experiment (PMID 32059779)
